# mitochondrial small ribosomal subunit

Organism: Saccharomyces cerevisiae S288C
Source: Gene Ontology annotations
Aspect: cellular component
Evidence codes: IBA biological aspect of ancestor; IDA direct assay; IEA electronic annotation; ISA sequence alignment; ISS sequence or structural similarity; NAS non-traceable author statement

The smaller of the two subunits of a mitochondrial ribosome.

Genes annotated directly (37):
- 15S_RRNA (15S ribosomal RNA): part of, IDA PMID:6262728
- EHD3 (mitochondrial 37S ribosomal protein mS47 EHD3): part of, NAS PMID:25609543; IDA PMID:28154081
- FYV4 (mitochondrial 37S ribosomal protein mS41 FYV4): part of, NAS PMID:25609543; IDA PMID:28154081
- MRP1 (mitochondrial 37S ribosomal protein mS43 MRP1): part of, IDA PMID:11278769; NAS PMID:25609543
- MRP10 (mitochondrial 37S ribosomal protein mS37 MRP10): part of, NAS PMID:25609543; IDA PMID:9065385; IDA PMID:9151978; IBA
- MRP13 (mitochondrial 37S ribosomal protein mS44 MRP13): part of, IDA PMID:12392552; NAS PMID:25609543; IDA PMID:9151978
- MRP17 (mitochondrial 37S ribosomal protein bS6m MRP17): part of, IDA PMID:12392552; NAS PMID:25609543; IDA PMID:9151978; IBA
- MRP2 (mitochondrial 37S ribosomal protein uS14m MRP2): part of, IDA PMID:11278769; NAS PMID:25609543; IBA
- MRP21 (mitochondrial 37S ribosomal protein bS21m MRP21): part of, NAS PMID:25609543; IDA PMID:9528754; IBA
- MRP4 (mitochondrial 37S ribosomal protein uS2m MRP4): part of, IDA PMID:11278769; NAS PMID:25609543; IBA
- MRP51 (mitochondrial 37S ribosomal protein bS1m MRP51): part of, IDA PMID:11278769; NAS PMID:25609543; IDA PMID:9528754; IBA
- MRPS12 (mitochondrial 37S ribosomal protein uS12m MRPS12): part of, NAS PMID:25609543; IDA PMID:28154081; ISS PMID:11402041; ISA PMID:12392552
- MRPS16 (mitochondrial 37S ribosomal protein bS16m MRPS16): part of, IDA PMID:12392552; NAS PMID:25609543; IBA
- MRPS17 (mitochondrial 37S ribosomal protein uS17m MRPS17): part of, IDA PMID:12392552; NAS PMID:25609543
- MRPS18 (mitochondrial 37S ribosomal protein uS11m MRPS18): part of, IDA PMID:12392552; NAS PMID:25609543; IDA PMID:9151978; IBA
- MRPS28 (mitochondrial 37S ribosomal protein uS15m MRPS28): part of, IDA PMID:11278769; NAS PMID:25609543; IBA
- MRPS35 (mitochondrial 37S ribosomal protein mS45 MRPS35): part of, IDA PMID:12392552; NAS PMID:25609543; IBA
- MRPS5 (mitochondrial 37S ribosomal protein uS5m MRPS5): part of, IDA PMID:11278769; NAS PMID:25609543; IBA
- MRPS8 (mitochondrial 37S ribosomal protein uS8m MRPS8): part of, IDA PMID:12392552; NAS PMID:25609543
- MRPS9 (mitochondrial 37S ribosomal protein uS9m MRPS9): part of, IDA PMID:11278769; NAS PMID:25609543; IBA
- NAM9 (mitochondrial 37S ribosomal protein uS4m NAM9): part of, IDA PMID:11278769; NAS PMID:25609543; IBA
- PET123 (mitochondrial 37S ribosomal protein mS26 PET123): part of, IDA PMID:11278769; NAS PMID:25609543
- PPE1 (phosphoprotein phosphatase methylesterase 1): is active in, IDA PMID:9151978
- QRI5 (mitochondrial 37S ribosomal protein mS38 QRI5): is active in, IDA PMID:28154081 | part of, NAS PMID:25609543; IDA PMID:28154081
- RSM10 (mitochondrial 37S ribosomal protein uS10m RSM10): part of, IDA PMID:11278769; NAS PMID:25609543
- RSM18 (mitochondrial 37S ribosomal protein bS18m RSM18): part of, IDA PMID:11278769; NAS PMID:25609543; IBA
- RSM19 (mitochondrial 37S ribosomal protein uS19m RSM19): part of, IDA PMID:11278769; NAS PMID:25609543
- RSM22 (tRNA methyltransferase RSM22): part of, IDA PMID:11278769; IBA
- RSM23 (mitochondrial 37S ribosomal protein mS29 RSM23): part of, IDA PMID:11278769; NAS PMID:25609543; IEA; IBA
- RSM24 (mitochondrial 37S ribosomal protein mS35 RSM24): part of, IDA PMID:11278769; NAS PMID:25609543; IBA
- RSM25 (mitochondrial 37S ribosomal protein mS23 RSM25): part of, IDA PMID:11278769; NAS PMID:25609543; IEA; IBA
- RSM26 (mitochondrial 37S ribosomal protein mS42 RSM26): part of, IDA PMID:11278769; NAS PMID:25609543
- RSM27 (mitochondrial 37S ribosomal protein mS33 RSM27): part of, IDA PMID:11278769; NAS PMID:25609543
- RSM28 (mitochondrial 37S ribosomal protein mS46 RSM28): part of, IDA PMID:15701796; NAS PMID:25609543
- RSM7 (mitochondrial 37S ribosomal protein uS7m RSM7): part of, IDA PMID:11278769; NAS PMID:25609543; IBA
- SWS2 (mitochondrial 37S ribosomal protein uS13m SWS2): part of, NAS PMID:25609543; IDA PMID:28154081
- VAR1 (mitochondrial 37S ribosomal protein VAR1): part of, IDA PMID:11278769; NAS PMID:25609543; IDA PMID:384172

Identifier: GO:0005763
Synonyms: mitochondrial ribosomal small subunit complex; mitochondrial ribosomal SSU complex
Parent terms: is a organellar small ribosomal subunit; is a mitochondrial protein-containing complex; part of mitochondrial ribosome
